Organism: Homo sapiens
Source: TransmiR v3, ChIP-seq

Level 1: binding at a predicted promoter (25):
- hsa-mir-4521
- hsa-mir-4773-2
- hsa-mir-12130
- hsa-mir-5689
- hsa-mir-3978
- hsa-mir-6516
- hsa-mir-326
- hsa-mir-4496
- hsa-mir-12136
- hsa-mir-607
- hsa-mir-4662a
- hsa-mir-4793
- hsa-mir-6877
- hsa-mir-4638
- hsa-mir-589
- hsa-mir-1302-10
- hsa-mir-6868
- hsa-mir-6863
- hsa-mir-7-3
- hsa-mir-6729
- hsa-mir-5087
- hsa-mir-6741
- hsa-mir-4497
- hsa-mir-570
- hsa-mir-652

Level 2: binding at a promoter supported by high-throughput data (19):
- hsa-mir-877
- hsa-mir-4784
- hsa-mir-6747
- hsa-mir-340
- hsa-mir-3618
- hsa-mir-6816
- hsa-mir-1306
- hsa-mir-1909
- hsa-mir-1914
- hsa-mir-647
- hsa-mir-4485
- hsa-mir-4769
- hsa-mir-762
- hsa-mir-1243
- hsa-mir-6859-3
- hsa-mir-8082
- hsa-mir-4738
- hsa-mir-3646
- hsa-mir-6846

Transcription factor: ZKSCAN8 (zinc finger with KRAB and SCAN domains 8)
